LINC02613
Homo sapiens, Enrichr library lncHUB lncRNA Co-Expression

Set type: genes whose expression correlates most with the named gene across public RNA-seq samples
Resource: https://amp.pharm.mssm.edu/lnchub/

Genes (100):
AARD, ACTR3B, ALDH9A1, ARID5A, ARL9, ART3, ATL2, C12orf60, CCL28, CD300LG, CSDE1, CX3CL1, CYYR1, DMD, DTNB, ELF5, EN1, EPRS1, ETV3, ETV3L, ETV6, FBXO32, FDCSP, FOXC1, FTMT,
FZD7, GABRP, GASK1A, GLIPR2, GTPBP4, HORMAD1, IL22RA2, IL34, INSYN2B, IRX1, JMJD4, KANK4, KIT, LMO4, LRP6, MAGEB4, MFGE8, MGP, MPZL1, MTMR12, MYBL1, NFE4, NFIB, NMT2, OGFRL1,
OSBPL1A, OSR1, OXTR, PADI2, PALMD, PAPSS1, PLIN1, POLR1E, PRELP, PRKAR2B, PSME4, PTCHD1, PTPN14, RAD51B, RASD2, RNF150, ROPN1, ROPN1B, RSU1, SAV1, SERTAD4, SETMAR, SFRP1, SFT2D2, SLC5A6,
SMARCA2, SOCS5, STAC2, SYNM, TAF4B, TANK, TBX19, TCF7L1, TDRD5, TFAP2C, TGFBR3, TIFA, TLR5, TRARG1, TSPYL5, TTLL4, USP1, VASH2, VTCN1, ZFP82, ZNF146, ZNF354C, ZNF521, ZNF561, ZNF829
